microRNA set: GO0008353 rna polymerase ii carboxy terminal domain kinase activity
Species: Mus musculus
Database: miEAA, miRWalk GO mature

microRNAs (8):
mmu-miR-26a-5p, mmu-miR-1a-3p, mmu-miR-223-3p, mmu-miR-425-5p, mmu-miR-149-5p, mmu-miR-9-5p, mmu-miR-340-5p, mmu-miR-136-5p
